Organism: Homo sapiens
Source: Probes & Drugs

Targets (19):
- PSMA1 (proteasome 20S subunit alpha 1): biochemical pActivity 6.13
- PSMA2 (proteasome 20S subunit alpha 2): biochemical pActivity 6.13
- PSMA3 (proteasome 20S subunit alpha 3): biochemical pActivity 6.13
- PSMA4 (proteasome 20S subunit alpha 4): biochemical pActivity 6.13
- PSMA5 (proteasome 20S subunit alpha 5): biochemical pActivity 6.13
- PSMA6 (proteasome 20S subunit alpha 6): biochemical pActivity 6.13
- PSMA7 (proteasome 20S subunit alpha 7): biochemical pActivity 6.13
- PSMA8 (proteasome 20S subunit alpha 8): biochemical pActivity 6.13
- PSMB1 (proteasome 20S subunit beta 1): biochemical pActivity 6.13
- PSMB10 (proteasome 20S subunit beta 10): biochemical pActivity 6.13
- PSMB11 (proteasome subunit beta 11): biochemical pActivity 6.13
- PSMB2 (proteasome 20S subunit beta 2): covalent; biochemical pActivity 6.13
- PSMB3 (proteasome 20S subunit beta 3): biochemical pActivity 6.13
- PSMB4 (proteasome 20S subunit beta 4): biochemical pActivity 6.13
- PSMB5 (proteasome 20S subunit beta 5): biochemical pActivity 6.13
- PSMB6 (proteasome 20S subunit beta 6): biochemical pActivity 6.13
- PSMB7 (proteasome 20S subunit beta 7): biochemical pActivity 6.13
- PSMB8 (proteasome 20S subunit beta 8): biochemical pActivity 6.13
- PSMB9 (proteasome 20S subunit beta 9): biochemical pActivity 6.13

Compound: PD169458
